# Respiratory Paralysis

Organism: Rattus norvegicus
Source: Rat Genome Database disease ontology annotations
Evidence codes: ISO sequence orthology

Complete or severe weakness of the muscles of respiration. This condition may be associated with MOTOR NEURON DISEASES; PERIPHERAL NERVE DISEASES; NEUROMUSCULAR JUNCTION DISEASES; SPINAL CORD DISEASES; injury to the PHRENIC NERVE; and other disorders.

Genes annotated directly (1):
- Ighmbp2 (immunoglobulin mu DNA binding protein 2): ISO from ClinVar PMID:28492532

Identifier: DOID:9000292
Synonyms: Diaphragmatic Paralysis; Muscle Paralyses, Respiratory; Respiratory Muscle Paralysis
Parent terms: is a respiratory failure; is a Paralysis
